# axonogenesis (GO:0007409)

Organism: Caenorhabditis elegans
Source: WormEnrichr library GO Biological Process AutoRIF Predicted zscore
Set type: genes predicted for the term from their co-expression with genes already linked to it

Genes (200):
tag-278, mig-39, lin-14, F10G8.8, C24A8.6, ZK287.1, zoo-1, dpy-23, lin-59, tba-5, ptl-1, unc-64, unc-36, W01C8.5, zag-1, B0198.3, egl-19, tln-1, lrk-1, aat-3, ten-1, tpa-1, daf-5, gid-2, egl-8,
lrp-2, rga-9, slo-1, ncam-1, gap-2, par-1, lev-10, twk-2, syg-1, gfrl-1, madd-2, aex-3, qui-1, hst-3.2, olrn-1, lin-17, ptp-3, gei-8, gogo-1, vab-10, attf-4, egl-30, syd-2, shn-1, tax-6,
klp-4, cfi-1, kpc-1, deb-1, syd-1, cst-2, chd-7, C14A11.2, plc-1, ctbp-1, plx-1, hda-4, cpna-5, unc-53, unc-18, dgk-1, dnbp-1, frm-5.1, jph-1, ttx-1, rhgf-1, F47G4.4, unc-51, F32B5.7, sad-1,
ddr-1, rpm-1, dlg-1, T28D6.4, nhr-119, gpb-1, hif-1, syg-2, ptp-1, C29H12.6, cdh-9, max-1, bam-2, dex-1, ajm-1, plx-2, sup-26, F46H5.4, unc-79, unc-13, W03G11.4, miz-1, unc-83, rig-3, che-3,
F25F8.1, dpy-21, mig-10, K09F5.6, ldb-1, dys-1, zfp-1, frm-7, Y54G2A.26, zfh-2, H11E01.3, elks-1, gldi-9, ttyh-1, mig-6, F54C8.6, F26F12.3, gbb-1, eps-8, wdfy-3, rbc-1, cdh-1, crb-1, mpz-1, unc-44,
mig-38, set-19, nrx-1, toca-1, wdr-62, frm-3, ephx-1, unc-33, lad-2, cdh-3, Y43F8C.3, apa-2, cbp-1, nlg-1, dep-1, Y64G10A.7, tub-2, exc-7, lrch-1, unc-16, daf-3, alg-1, unc-9, bug-1, rig-1,
dyn-1, dip-2, fmil-1, sea-2, Y39G10AR.11, mab-20, nlr-1, camt-1, scd-1, spc-1, inx-1, rrc-1, ddr-2, fmi-1, hlb-1, col-99, nhr-3, egl-10, unc-10, sma-9, lin-2, R09E10.5, grdn-1, ptrn-1, clec-78,
unc-70, toe-4, unc-2, Y75B8A.6, unc-73, egl-2, gck-4, C34F6.10, myrf-2, igcm-1, sma-1, jnk-1, F43B10.1, jac-1, cam-1, jmjd-3.1, C06B8.7, atgp-1, rsf-1, vab-15, F28E10.1, klc-2, magi-1, sup-37, fln-2
